Organism: Homo sapiens
Source: DisGeNET, all sources
Class: Neoplastic Process

Score below 0.1, mostly text-mined (35):
ITGAE, GUCY2D, MYC, NCAM1, SOAT1, TRBV20OR9-2, TP53, ABL1, ADRA1A, ADRA2B, ALK, BRS3, CD19, CDKN2A, EDNRA, GPR42, GZMB, HLA-DQB1, HLA-DRB1, MYO9B, NOS1, NOS2, NOTCH1, SSTR4, TIA1,
ZAP70, LPAR2, CLEC10A, CXCR6, ISCU, SETD2, RTEL1, TET2, ACKR3, H3P10

Disease: Intestinal T-Cell Lymphoma
UMLS: C4721452
